Gene list: abnormal primordial germ cell migration
Species: Mus musculus (genes given as human orthologs)
Database: Harmonizome dataset MPO Gene-Phenotype Associations
Description: any anomaly in the orderly movement of a primordial germ cell, a cell specialized to produce haploid gametes, from one site to another during development (Mammalian Phenotype Ontology, MP_0002982)
Link: http://www.informatics.jax.org/searches/Phat.cgi?id=MP:0002982
Set type: phenotype
Association: gene-phenotype associations from phenotyping studies of knockout mice
Measurement: association by various assays depending on phenotype

Genes (9):
- KITLG (KIT ligand)
- DDX4 (DEAD-box helicase 4)
- KIT (KIT proto-oncogene, receptor tyrosine kinase)
- ROR2 (ROR family WNT receptor 2)
- FOXC1 (forkhead box C1)
- PRDM1 (PR/SET domain 1)
- CXCR4 (C-X-C motif chemokine receptor 4)
- WNT5A (Wnt family member 5A)
- CXCL12 (C-X-C motif chemokine ligand 12)
